Organism: Mus musculus
Source: Gene Ontology annotations
Aspect: cellular component
Evidence codes: IDA direct assay; IEA electronic annotation

Genes annotated directly (9):
- Psmd7 (proteasome (prosome, macropain) 26S subunit, non-ATPase, 7): part of, IDA PMID:20498273; IEA
- Psmd13 (proteasome (prosome, macropain) 26S subunit, non-ATPase, 13): part of, IDA PMID:10225435
- Psmc5 (protease (prosome, macropain) 26S subunit, ATPase 5): part of, IDA PMID:20498273
- Psmd11 (proteasome (prosome, macropain) 26S subunit, non-ATPase, 11): part of, IDA PMID:20498273
- Psmc1 (protease (prosome, macropain) 26S subunit, ATPase 1): part of, IDA PMID:20498273
- Psmd2 (proteasome (prosome, macropain) 26S subunit, non-ATPase, 2): part of, IDA PMID:20498273
- Psmd12 (proteasome (prosome, macropain) 26S subunit, non-ATPase, 12): part of, IDA PMID:20498273; IEA
- Psmd3 (proteasome (prosome, macropain) 26S subunit, non-ATPase, 3): part of, IDA PMID:20498273
- Psmd8 (proteasome (prosome, macropain) 26S subunit, non-ATPase, 8): part of, IEA

Further genes annotated to more specific terms (14):
Psmc6 Psmd5 Psmc4 Psmc3 Sem1 Psmc2 Psmd1 Psmd10 Psmd4 Psmd6 Psmd14 Psmd9 Adrm1b Adrm1

GO term: proteasome regulatory particle
A multisubunit complex, which caps one or both ends of the proteasome core complex. This complex recognizes and unfolds ubiquitinated proteins, and translocates them to the proteasome core complex.
Identifier: GO:0005838
Synonyms: PA700-dependent proteasome activator
Parent terms: is a protein-containing complex; part of proteasome accessory complex
Child terms with annotated genes: proteasome regulatory particle, base subcomplex (12); proteasome regulatory particle, lid subcomplex (11)
